Gene set: protein phosphatase inhibitor activity
Species: Homo sapiens
Database: Harmonizome dataset GO Molecular Function Annotations 2025
Description: Stops, prevents or reduces the activity of a protein phosphatase, an enzyme that hydrolyzes phosphate groups from phosphorylated proteins. (Gene Ontology, GO_0004864)
Link: http://amigo.geneontology.org/amigo/term/GO:0004864
Set type: molecular function
Association: gene-molecular function associations from curated gene annotations
Measurement: association by literature curation

Genes (35):
CABIN1, CRY2, TPRN, PPP1R17, LMTK2, PPP1R14D, MYOZ1, PPP1R14A, LGALS3, PTN, PPP1R2C, ENSA, PPP1R14B, TIPRL, BOD1, ARPP19, SIRPA, PPP1R2, PABIR1, PPME1, PPP4R4, YWHAB, PPP1R1A, HSP90B1, MGAT5,
CIP2A, PPP1R14C, PPP1R9B, SET, PPP1R8, PPP1R11, IGFBP2, PPP1R2B, RNF7, PPP1R1B
